CCNF (Homo sapiens): relations recorded in curated interaction databases (part 2 of 3)

CCNF interacts with H4C1 (BioGRID) [PMID 33729478, 36114006]; H4C11 (BioGRID) [PMID 33729478, 36114006]; H4C12 (BioGRID) [PMID 33729478, 36114006]; H4C13 (BioGRID) [PMID 33729478, 36114006]; H4C14 (BioGRID) [PMID 33729478, 36114006]; H4C15 (BioGRID) [PMID 33729478, 36114006]; H4C16 (BioGRID) [PMID 33729478, 36114006]; H4C2 (BioGRID) [PMID 33729478, 36114006]; H4C3 (BioGRID) [PMID 33729478, 36114006]; H4C4 (BioGRID) [PMID 33729478, 36114006]; H4C5 (BioGRID) [PMID 33729478, 36114006]; H4C6 (BioGRID) [PMID 33729478, 36114006]; H4C8 (BioGRID) [PMID 33729478, 36114006]; H4C9 (BioGRID) [PMID 33729478, 36114006]; HACD3 (BioGRID) [PMID 36114006]; HACL1 (BioGRID) [PMID 33729478]; HADHA (BioGRID) [PMID 36114006]; HARS1 (BioGRID) [PMID 36114006]; HAT1 (BioGRID) [PMID 36114006]; HAUS5 (BioGRID) [PMID 36114006]; HAUS6 (BioGRID) [PMID 36114006]; HAUS8 (BioGRID) [PMID 36114006]; HAX1 (BioGRID) [PMID 36114006]; HBS1L (BioGRID) [PMID 36114006]; HCFC1 (BioGRID) [PMID 33729478, 36114006].
CCNF interacts with HDAC1 (BioGRID) [PMID 33729478, 36114006]; HDAC2 (BioGRID) [PMID 36114006]; HDAC3 (BioGRID) [PMID 36114006]; HDDC2 (BioGRID) [PMID 36114006]; HDGF (BioGRID) [PMID 36114006]; HDHD5 (BioGRID) [PMID 36114006]; HDLBP (BioGRID) [PMID 33729478, 36114006]; HEATR1 (BioGRID) [PMID 33729478, 36114006]; HEATR3 (BioGRID) [PMID 36114006]; HEATR6 (BioGRID) [PMID 36114006]; HECTD1 (BioGRID) [PMID 36114006]; HELLS (BioGRID) [PMID 33729478]; HELZ (BioGRID) [PMID 36114006]; HERC2 (BioGRID) [PMID 36114006]; HERC4 (BioGRID) [PMID 36114006]; HERC5 (BioGRID) [PMID 36114006]; HGH1 (BioGRID) [PMID 36114006]; HGS (BioGRID) [PMID 36114006]; HINT1 (BioGRID) [PMID 36114006]; HIP1R (BioGRID) [PMID 36114006]; HK1 (BioGRID) [PMID 36114006]; HK2 (BioGRID) [PMID 36114006]; HLA-A (BioGRID) [PMID 36114006]; HLA-C (BioGRID) [PMID 36114006]; HLCS (BioGRID) [PMID 36114006].
CCNF interacts with HLTF (BioGRID) [PMID 36114006]; HMGCL (BioGRID) [PMID 36114006]; HMOX2 (BioGRID) [PMID 36114006]; HNRNPA0 (BioGRID) [PMID 33729478, 36114006]; HNRNPA1 (BioGRID) [PMID 36114006]; HNRNPA2B1 (BioGRID) [PMID 36114006]; HNRNPA3 (BioGRID) [PMID 36114006]; HNRNPAB (BioGRID) [PMID 33729478, 36114006]; HNRNPC (BioGRID) [PMID 33729478, 36114006]; HNRNPD (BioGRID) [PMID 33729478, 36114006]; HNRNPDL (BioGRID) [PMID 36114006]; HNRNPF (BioGRID) [PMID 33729478, 36114006]; HNRNPH1 (BioGRID) [PMID 33729478, 36114006]; HNRNPH2 (BioGRID) [PMID 33729478, 36114006]; HNRNPH3 (BioGRID) [PMID 33729478, 36114006]; HNRNPK (BioGRID) [PMID 36114006]; HNRNPL (BioGRID) [PMID 33729478, 36114006]; HNRNPM (BioGRID) [PMID 33729478, 36114006]; HNRNPR (BioGRID) [PMID 33729478, 36114006]; HNRNPU (BioGRID) [PMID 33729478, 36114006]; HNRNPUL1 (BioGRID) [PMID 36114006]; HOXB9 (BioGRID) [PMID 33729478]; HP1BP3 (BioGRID) [PMID 33729478, 36114006]; HPRT1 (BioGRID) [PMID 33729478, 36114006]; HPS6 (BioGRID) [PMID 36114006].
CCNF interacts with HRNR (BioGRID) [PMID 33729478]; HS2ST1 (BioGRID) [PMID 36114006]; HSD17B10 (BioGRID) [PMID 33729478, 36114006]; HSD17B11 (BioGRID) [PMID 36114006]; HSD17B12 (BioGRID) [PMID 36114006]; HSP90AA1 (BioGRID) [PMID 36114006]; HSP90AB1 (BioGRID) [PMID 33729478, 36114006]; HSP90AB2P (BioGRID) [PMID 36114006]; HSP90B1 (BioGRID) [PMID 36114006]; HSPA1A (BioGRID) [PMID 33729478]; HSPA1B (BioGRID) [PMID 33729478]; HSPA2 (BioGRID) [PMID 36114006]; HSPA4 (BioGRID) [PMID 36114006]; HSPA4L (BioGRID) [PMID 36114006]; HSPA7 (BioGRID) [PMID 33729478]; HSPA8 (BioGRID) [PMID 33729478, 36114006]; HSPA9 (BioGRID) [PMID 36114006]; HSPB1 (BioGRID) [PMID 33729478, 36114006]; HSPBP1 (BioGRID) [PMID 36114006]; HSPD1 (BioGRID) [PMID 33729478, 36114006]; HSPE1 (BioGRID) [PMID 33729478]; HSPE1-MOB4 (BioGRID) [PMID 36114006]; HSPH1 (BioGRID) [PMID 33729478, 36114006]; HTATSF1 (BioGRID) [PMID 36114006]; HUWE1 (BioGRID) [PMID 33729478, 36114006].
CCNF interacts with IARS1 (BioGRID) [PMID 36114006]; IARS2 (BioGRID) [PMID 36114006]; ICMT (BioGRID) [PMID 36114006]; IDH2 (BioGRID) [PMID 36114006]; IDH3A (BioGRID) [PMID 36114006]; IDH3B (BioGRID) [PMID 36114006]; IDH3G (BioGRID) [PMID 36114006]; IGBP1 (BioGRID) [PMID 36114006]; IGF2BP1 (BioGRID) [PMID 36114006]; IGF2BP3 (BioGRID) [PMID 36114006]; IK (BioGRID) [PMID 33729478]; ILF2 (BioGRID) [PMID 36114006]; ILF3 (BioGRID) [PMID 36114006]; ILK (BioGRID) [PMID 36114006]; ILVBL (BioGRID) [PMID 36114006]; IMMT (BioGRID) [PMID 36114006]; IMP3 (BioGRID) [PMID 33729478]; IMPA2 (BioGRID) [PMID 36114006]; IMPDH1 (BioGRID) [PMID 36114006]; IMPDH2 (BioGRID) [PMID 36114006]; INF2 (BioGRID) [PMID 36114006]; INTS11 (BioGRID) [PMID 36114006]; INTS6L (BioGRID) [PMID 36114006]; INTS9 (BioGRID) [PMID 36114006]; IPO4 (BioGRID) [PMID 33729478, 36114006].
CCNF interacts with IPO5 (BioGRID) [PMID 36114006]; IPO7 (BioGRID) [PMID 36114006]; IPO8 (BioGRID) [PMID 36114006]; IPO9 (BioGRID) [PMID 36114006]; IQGAP1 (BioGRID) [PMID 36114006]; IQGAP2 (BioGRID) [PMID 36114006]; IQSEC1 (BioGRID) [PMID 36114006]; IRAK1 (BioGRID) [PMID 36114006]; IREB2 (BioGRID) [PMID 36114006]; IRS4 (BioGRID) [PMID 33729478, 36114006]; ISOC1 (BioGRID) [PMID 33729478]; ISOC2 (BioGRID) [PMID 36114006]; IST1 (BioGRID) [PMID 36114006]; ISYNA1 (BioGRID) [PMID 36114006]; ITGA6 (BioGRID) [PMID 36114006]; ITPA (BioGRID) [PMID 36114006]; JMJD1C (BioGRID) [PMID 33729478]; JPT2 (BioGRID) [PMID 36114006]; JUP (BioGRID) [PMID 36114006]; KARS1 (BioGRID) [PMID 36114006]; KCTD12 (BioGRID) [PMID 36114006]; KEAP1 (BioGRID) [PMID 36114006]; KHSRP (BioGRID) [PMID 36114006]; KIAA1671 (BioGRID) [PMID 33729478, 36114006]; KIF14 (BioGRID) [PMID 36114006].
CCNF interacts with KIF1A (BioGRID) [PMID 36114006]; KIF20A (BioGRID) [PMID 36114006]; KIF21A (BioGRID) [PMID 36114006]; KIF22 (BioGRID) [PMID 36114006]; KIF23 (BioGRID) [PMID 36114006]; KIF24 (BioGRID) [PMID 36114006]; KIF2A (BioGRID) [PMID 36114006]; KIF2C (BioGRID) [PMID 36114006]; KIF4B (BioGRID) [PMID 33729478]; KIF5B (BioGRID) [PMID 36114006]; KIFC1 (BioGRID) [PMID 33729478]; KLC1 (BioGRID) [PMID 36114006]; KLC2 (BioGRID) [PMID 36114006]; KPLCE (BioGRID) [PMID 36114006]; KPNA1 (BioGRID) [PMID 33729478]; KPNA2 (BioGRID) [PMID 33729478, 36114006]; KPNA3 (BioGRID) [PMID 36114006]; KPNA6 (BioGRID) [PMID 33729478, 36114006]; KPNB1 (BioGRID) [PMID 36114006]; KPRP (BioGRID) [PMID 36114006]; KRI1 (BioGRID) [PMID 33729478]; KRT2 (BioGRID) [PMID 36114006]; KTN1 (BioGRID) [PMID 36114006]; L2HGDH (BioGRID) [PMID 36114006]; L3HYPDH (BioGRID) [PMID 36114006].
CCNF interacts with LAMTOR1 (BioGRID) [PMID 36114006]; LANCL1 (BioGRID) [PMID 36114006]; LANCL2 (BioGRID) [PMID 36114006]; LARP1 (BioGRID) [PMID 36114006]; LARP4 (BioGRID) [PMID 33729478, 36114006]; LARP4B (BioGRID) [PMID 36114006]; LARS1 (BioGRID) [PMID 36114006]; LAS1L (BioGRID) [PMID 33729478, 36114006]; LASP1 (BioGRID) [PMID 36114006]; LBR (BioGRID) [PMID 36114006]; LCK (BioGRID) [PMID 33729478]; LCMT1 (BioGRID) [PMID 36114006]; LDHA (BioGRID) [PMID 33729478, 36114006]; LDHB (BioGRID) [PMID 33729478]; LEMD2 (BioGRID) [PMID 36114006]; LENG8 (BioGRID) [PMID 33729478]; LGALS3 (BioGRID) [PMID 36114006]; LGALS3BP (BioGRID) [PMID 36114006]; LIMA1 (BioGRID) [PMID 33729478, 36114006]; LIMD1 (BioGRID) [PMID 36114006]; LLGL1 (BioGRID) [PMID 36114006]; LMAN2 (BioGRID) [PMID 36114006]; LMNB1 (BioGRID) [PMID 36114006]; LMNB2 (BioGRID) [PMID 33729478]; LMO7 (BioGRID) [PMID 33729478].
CCNF interacts with LORICRIN (BioGRID) [PMID 33729478, 36114006]; LPCAT1 (BioGRID) [PMID 36114006]; LPCAT4 (BioGRID) [PMID 36114006]; LPGAT1 (BioGRID) [PMID 36114006]; LPP (BioGRID) [PMID 36114006]; LRBA (BioGRID) [PMID 36114006]; LRCH1 (BioGRID) [PMID 36114006]; LRCH2 (BioGRID) [PMID 36114006]; LRCH3 (BioGRID) [PMID 33729478]; LRP6 (BioGRID) [PMID 36114006]; LRPPRC (BioGRID) [PMID 36114006]; LRRC1 (BioGRID) [PMID 36114006]; LRRC41 (BioGRID) [PMID 36114006]; LRRC47 (BioGRID) [PMID 36114006]; LRRC59 (BioGRID) [PMID 36114006]; LRRFIP2 (BioGRID) [PMID 33729478]; LSM12 (BioGRID) [PMID 36114006]; LSM14A (BioGRID) [PMID 36114006]; LSM3 (BioGRID) [PMID 33729478]; LSM4 (BioGRID) [PMID 36114006]; LSM8 (BioGRID) [PMID 33729478]; LSR (BioGRID) [PMID 36114006]; LTF (BioGRID) [PMID 33729478]; LTN1 (BioGRID) [PMID 36114006]; LTV1 (BioGRID) [PMID 36114006].
CCNF interacts with LUC7L (BioGRID) [PMID 36114006]; LUC7L2 (BioGRID) [PMID 36114006]; LUC7L3 (BioGRID) [PMID 36114006]; LUZP1 (BioGRID) [PMID 36114006]; LYN (BioGRID) [PMID 33729478]; LYPLA1 (BioGRID) [PMID 36114006]; LYPLAL1 (BioGRID) [PMID 36114006]; M6PR (BioGRID) [PMID 36114006]; MACO1 (BioGRID) [PMID 36114006]; MACROH2A1 (BioGRID) [PMID 33729478, 36114006]; MACROH2A2 (BioGRID) [PMID 36114006]; MAD1L1 (BioGRID) [PMID 33729478]; MAD2L1 (BioGRID) [PMID 36114006]; MAGED1 (BioGRID) [PMID 33729478, 36114006]; MAGED2 (BioGRID) [PMID 33729478]; MALT1 (BioGRID) [PMID 36114006]; MAN1B1 (BioGRID) [PMID 36114006]; MAP1B (BioGRID) [PMID 36114006]; MAP1S (BioGRID) [PMID 36114006]; MAP2K3 (BioGRID) [PMID 36114006]; MAP3K4 (BioGRID) [PMID 36114006]; MAP3K7 (BioGRID) [PMID 36114006]; MAP4 (BioGRID) [PMID 36114006]; MAP7D1 (BioGRID) [PMID 36114006]; MAP7D3 (BioGRID) [PMID 33729478].
CCNF interacts with MAPK1 (BioGRID) [PMID 36114006]; MAPK14 (BioGRID) [PMID 36114006]; MAPK3 (BioGRID) [PMID 36114006]; MAPK9 (BioGRID) [PMID 36114006]; MAPKAP1 (BioGRID) [PMID 36114006]; MAPRE1 (BioGRID) [PMID 36114006]; MAPRE2 (BioGRID) [PMID 36114006]; MAPT (BioGRID) [PMID 36114006]; MARCHF7 (BioGRID) [PMID 33729478]; MARCKS (BioGRID) [PMID 36114006]; MARS1 (BioGRID) [PMID 36114006]; MASTL (BioGRID) [PMID 36114006]; MAT2A (BioGRID) [PMID 36114006]; MAT2B (BioGRID) [PMID 36114006]; MATR3 (BioGRID) [PMID 33729478, 36114006]; MAVS (BioGRID) [PMID 36114006]; MCCC1 (BioGRID) [PMID 33729478, 36114006]; MCCC2 (BioGRID) [PMID 36114006]; MCM2 (BioGRID) [PMID 36114006]; MCM3 (BioGRID) [PMID 33729478, 36114006]; MCM3AP (BioGRID) [PMID 36114006]; MCM4 (BioGRID) [PMID 36114006]; MCM5 (BioGRID) [PMID 33729478]; MCM6 (BioGRID) [PMID 33729478, 36114006]; MCM7 (BioGRID) [PMID 36114006].
CCNF interacts with MCMBP (BioGRID) [PMID 36114006]; MCU (BioGRID) [PMID 36114006]; MDH2 (BioGRID) [PMID 33729478, 36114006]; MDN1 (BioGRID) [PMID 33729478, 36114006]; ME1 (BioGRID) [PMID 33729478]; MED12 (BioGRID) [PMID 33729478]; MED22 (BioGRID) [PMID 33729478]; MED27 (BioGRID) [PMID 33729478]; MED6 (BioGRID) [PMID 33729478]; MELK (BioGRID) [PMID 36114006]; MEPCE (BioGRID) [PMID 36114006]; METTL13 (BioGRID) [PMID 36114006]; METTL17 (BioGRID) [PMID 36114006]; METTL2A (BioGRID) [PMID 36114006]; MFAP1 (BioGRID) [PMID 33729478]; MGAT2 (BioGRID) [PMID 36114006]; MGST3 (BioGRID) [PMID 36114006]; MICOS10 (BioGRID) [PMID 33729478]; MICOS13 (BioGRID) [PMID 36114006]; MIF (BioGRID) [PMID 33729478, 36114006]; MIIP (BioGRID) [PMID 36114006]; MLEC (BioGRID) [PMID 36114006]; MLF2 (BioGRID) [PMID 33729478]; MLH1 (BioGRID) [PMID 36114006]; MLLT11 (BioGRID) [PMID 36114006].
CCNF interacts with MMS19 (BioGRID) [PMID 36114006]; MON2 (BioGRID) [PMID 36114006]; MOV10 (BioGRID) [PMID 36114006]; MPI (BioGRID) [PMID 36114006]; MPRIP (BioGRID) [PMID 33729478, 36114006]; MRE11 (BioGRID) [PMID 36114006]; MRPL11 (BioGRID) [PMID 33729478]; MRPL14 (BioGRID) [PMID 36114006]; MRPL20 (BioGRID) [PMID 36114006]; MRPL21 (BioGRID) [PMID 36114006]; MRPL22 (BioGRID) [PMID 33729478]; MRPL3 (BioGRID) [PMID 36114006]; MRPL37 (BioGRID) [PMID 33729478, 36114006]; MRPL4 (BioGRID) [PMID 36114006]; MRPL44 (BioGRID) [PMID 36114006]; MRPS12 (BioGRID) [PMID 36114006]; MRPS14 (BioGRID) [PMID 36114006]; MRPS16 (BioGRID) [PMID 36114006]; MRPS21 (BioGRID) [PMID 33729478, 36114006]; MRPS22 (BioGRID) [PMID 33729478]; MRPS24 (BioGRID) [PMID 36114006]; MRPS25 (BioGRID) [PMID 36114006]; MRPS27 (BioGRID) [PMID 36114006]; MRPS7 (BioGRID) [PMID 33729478]; MRTFB (BioGRID) [PMID 33729478].
CCNF interacts with MRTO4 (BioGRID) [PMID 36114006]; MSH3 (BioGRID) [PMID 36114006]; MSH6 (BioGRID) [PMID 36114006]; MSTO1 (BioGRID) [PMID 36114006]; MT-ATP8 (BioGRID) [PMID 36114006]; MTA2 (BioGRID) [PMID 33729478, 36114006]; MTCH2 (BioGRID) [PMID 36114006]; MTHFD1 (BioGRID) [PMID 36114006]; MTHFD1L (BioGRID) [PMID 36114006]; MTMR14 (BioGRID) [PMID 36114006]; MTOR (BioGRID) [PMID 36114006]; MTPAP (BioGRID) [PMID 36114006]; MTR (BioGRID) [PMID 36114006]; MTREX (BioGRID) [PMID 33729478, 36114006]; MUL1 (BioGRID) [PMID 36114006]; MYBBP1A (BioGRID) [PMID 33729478, 36114006]; MYBL2 (BioGRID) [PMID 25557911]; MYCBP2 (BioGRID) [PMID 33729478, 36114006]; MYG1 (BioGRID) [PMID 33729478]; MYH10 (BioGRID) [PMID 33729478]; MYH14 (BioGRID) [PMID 33729478]; MYH9 (BioGRID) [PMID 33729478, 36114006]; MYL12B (BioGRID) [PMID 33729478]; MYL6 (BioGRID) [PMID 33729478, 36114006]; MYO10 (BioGRID) [PMID 36114006].
CCNF interacts with MYO19 (BioGRID) [PMID 36114006]; MYO1B (BioGRID) [PMID 36114006]; MYO1C (BioGRID) [PMID 33729478]; MYO1D (BioGRID) [PMID 33729478]; MYO5C (BioGRID) [PMID 36114006]; MYO6 (BioGRID) [PMID 33729478]; MYO9A (BioGRID) [PMID 36114006]; MYO9B (BioGRID) [PMID 36114006]; NAA15 (BioGRID) [PMID 36114006]; NAF1 (BioGRID) [PMID 36114006]; NAGK (BioGRID) [PMID 36114006]; NAMPT (BioGRID) [PMID 36114006]; NAP1L1 (BioGRID) [PMID 36114006]; NAP1L4 (BioGRID) [PMID 33729478, 36114006]; NARS1 (BioGRID) [PMID 36114006]; NASP (BioGRID) [PMID 36114006]; NAXE (BioGRID) [PMID 33729478]; NCAPD2 (BioGRID) [PMID 36114006]; NCAPD3 (BioGRID) [PMID 36114006]; NCAPG2 (BioGRID) [PMID 36114006]; NCAPH (BioGRID) [PMID 36114006]; NCAPH2 (BioGRID) [PMID 33729478]; NCBP1 (BioGRID) [PMID 36114006]; NCCRP1 (BioGRID) [PMID 36114006]; NCDN (BioGRID) [PMID 36114006].
CCNF interacts with NCKAP1 (BioGRID) [PMID 36114006]; NCL (BioGRID) [PMID 33729478, 36114006]; NCLN (BioGRID) [PMID 36114006]; NCOR1 (BioGRID) [PMID 33729478]; NCSTN (BioGRID) [PMID 36114006]; NDC80 (BioGRID) [PMID 36114006]; NDUFA10 (BioGRID) [PMID 36114006]; NDUFA11 (BioGRID) [PMID 36114006]; NDUFA13 (BioGRID) [PMID 36114006]; NDUFA4 (BioGRID) [PMID 36114006]; NDUFA5 (BioGRID) [PMID 33729478]; NDUFA8 (BioGRID) [PMID 36114006]; NDUFAF3 (BioGRID) [PMID 36114006]; NDUFAF4 (BioGRID) [PMID 36114006]; NDUFB10 (BioGRID) [PMID 33729478]; NDUFS2 (BioGRID) [PMID 36114006]; NDUFS3 (BioGRID) [PMID 33729478, 36114006]; NDUFS7 (BioGRID) [PMID 36114006]; NEDD4 (BioGRID) [PMID 36114006]; NEDD4L (BioGRID) [PMID 36114006]; NEK7 (BioGRID) [PMID 36114006]; NEK9 (BioGRID) [PMID 36114006]; NEMF (BioGRID) [PMID 36114006]; NEMP1 (BioGRID) [PMID 36114006]; NF1 (BioGRID) [PMID 36114006].
CCNF interacts with NFKB2 (BioGRID) [PMID 36114006]; NFXL1 (BioGRID) [PMID 36114006]; NHLRC2 (BioGRID) [PMID 36114006]; NIBAN3 (BioGRID) [PMID 36114006]; NIFK (BioGRID) [PMID 33729478]; NKAP (BioGRID) [PMID 36114006]; NKIRAS2 (BioGRID) [PMID 36114006]; NKRF (BioGRID) [PMID 36114006]; NLE1 (BioGRID) [PMID 36114006]; NME3 (BioGRID) [PMID 36114006]; NME7 (BioGRID) [PMID 33729478]; NMT1 (BioGRID) [PMID 36114006]; NOL6 (BioGRID) [PMID 33729478, 36114006]; NOL9 (BioGRID) [PMID 36114006]; NOLC1 (BioGRID) [PMID 33729478, 36114006]; NONO (BioGRID) [PMID 33729478]; NOP2 (BioGRID) [PMID 33729478, 36114006]; NOP56 (BioGRID) [PMID 36114006]; NOP58 (BioGRID) [PMID 33729478, 36114006]; NOTCH2 (BioGRID) [PMID 33729478, 36114006]; NPEPPS (BioGRID) [PMID 36114006]; NPLOC4 (BioGRID) [PMID 36114006]; NPM1 (BioGRID) [PMID 33729478, 36114006]; NRBP1 (BioGRID) [PMID 36114006]; NRDC (BioGRID) [PMID 36114006].
CCNF interacts with NSA2 (BioGRID) [PMID 36114006]; NSF (BioGRID) [PMID 36114006]; NSFL1C (BioGRID) [PMID 33729478, 36114006]; NSUN2 (BioGRID) [PMID 33729478, 36114006]; NSUN5 (BioGRID) [PMID 33729478, 36114006]; NT5C3A (BioGRID) [PMID 36114006]; NT5C3B (BioGRID) [PMID 36114006]; NT5DC1 (BioGRID) [PMID 36114006]; NTMT1 (BioGRID) [PMID 36114006]; NTPCR (BioGRID) [PMID 33729478, 36114006]; NUBP1 (BioGRID) [PMID 36114006]; NUBP2 (BioGRID) [PMID 36114006]; NUDC (BioGRID) [PMID 36114006]; NUDT1 (BioGRID) [PMID 33729478, 36114006]; NUDT16L1 (BioGRID) [PMID 33729478, 36114006]; NUDT19 (BioGRID) [PMID 36114006]; NUDT21 (BioGRID) [PMID 36114006]; NUDT5 (BioGRID) [PMID 36114006]; NUFIP2 (BioGRID) [PMID 36114006]; NUMA1 (BioGRID) [PMID 33729478]; NUP133 (BioGRID) [PMID 36114006]; NUP153 (BioGRID) [PMID 33729478, 36114006]; NUP155 (BioGRID) [PMID 36114006]; NUP160 (BioGRID) [PMID 33729478, 36114006]; NUP188 (BioGRID) [PMID 36114006].
CCNF interacts with NUP205 (BioGRID) [PMID 36114006]; NUP210 (BioGRID) [PMID 36114006]; NUP214 (BioGRID) [PMID 33729478, 36114006]; NUP85 (BioGRID) [PMID 36114006]; NUP88 (BioGRID) [PMID 33729478]; NUP93 (BioGRID) [PMID 33729478, 36114006]; NUSAP1 (BioGRID) [PMID 21963094, 30254149, 33729478]; NVL (BioGRID) [PMID 33729478]; OAT (BioGRID) [PMID 36114006]; OCIAD1 (BioGRID) [PMID 36114006]; OCLN (BioGRID) [PMID 36114006]; OGA (BioGRID) [PMID 36114006]; OGFR (BioGRID) [PMID 33729478]; OGT (BioGRID) [PMID 36114006]; OLA1 (BioGRID) [PMID 36114006]; OPA1 (BioGRID) [PMID 36114006]; OR4D11 (BioGRID) [PMID 36114006]; OSBP (BioGRID) [PMID 36114006]; OSBPL9 (BioGRID) [PMID 36114006]; OTUD4 (BioGRID) [PMID 36114006]; OTUD7B (BioGRID) [PMID 36114006]; OTULIN (BioGRID) [PMID 36114006]; OXA1L (BioGRID) [PMID 36114006]; P4HA1 (BioGRID) [PMID 36114006]; PABPC1 (BioGRID) [PMID 36114006].
CCNF interacts with PABPC4 (BioGRID) [PMID 36114006]; PAFAH1B3 (BioGRID) [PMID 33729478]; PAICS (BioGRID) [PMID 36114006]; PAIP1 (BioGRID) [PMID 36114006]; PANK4 (BioGRID) [PMID 36114006]; PAPOLA (BioGRID) [PMID 33729478]; PARD3 (BioGRID) [PMID 36114006]; PARG (BioGRID) [PMID 36114006]; PARK7 (BioGRID) [PMID 36114006]; PARP1 (BioGRID) [PMID 33729478, 36114006]; PARS2 (BioGRID) [PMID 36114006]; PASK (BioGRID) [PMID 36114006]; PAWR (BioGRID) [PMID 33729478, 36114006]; PBK (BioGRID) [PMID 36114006]; PC (BioGRID) [PMID 33729478, 36114006]; PCBP1 (BioGRID) [PMID 33729478, 36114006]; PCBP2 (BioGRID) [PMID 33729478, 36114006]; PCCA (BioGRID) [PMID 33729478, 36114006]; PCCB (BioGRID) [PMID 36114006]; PCID2 (BioGRID) [PMID 33729478, 36114006]; PCMT1 (BioGRID) [PMID 36114006]; PCNA (BioGRID) [PMID 33729478, 36114006]; PDCD11 (BioGRID) [PMID 36114006]; PDCD2L (BioGRID) [PMID 36114006]; PDCD4 (BioGRID) [PMID 36114006].
CCNF interacts with PDCD5 (BioGRID) [PMID 33729478, 36114006]; PDCD6 (BioGRID) [PMID 36114006]; PDCD6IP (BioGRID) [PMID 36114006]; PDE12 (BioGRID) [PMID 33729478]; PDE4DIP (BioGRID) [PMID 36114006]; PDF (BioGRID) [PMID 33729478]; PDHB (BioGRID) [PMID 36114006]; PDHX (BioGRID) [PMID 36114006]; PDIA3 (BioGRID) [PMID 33729478, 36114006]; PDIA4 (BioGRID) [PMID 33729478]; PDIA6 (BioGRID) [PMID 33729478]; PDLIM1 (BioGRID) [PMID 36114006]; PDLIM5 (BioGRID) [PMID 36114006]; PDLIM7 (BioGRID) [PMID 33729478]; PDS5B (BioGRID) [PMID 36114006]; PDXP (BioGRID) [PMID 33729478]; PEBP1 (BioGRID) [PMID 33729478, 36114006]; PEF1 (BioGRID) [PMID 33729478, 36114006]; PEG10 (BioGRID) [PMID 36114006]; PELI2 (BioGRID) [PMID 34674267]; PELO (BioGRID) [PMID 33729478]; PELP1 (BioGRID) [PMID 36114006]; PES1 (BioGRID) [PMID 33729478, 36114006]; PFDN2 (BioGRID) [PMID 36114006]; PFKL (BioGRID) [PMID 36114006].
CCNF interacts with PFKM (BioGRID) [PMID 36114006]; PFKP (BioGRID) [PMID 36114006]; PFN1 (BioGRID) [PMID 33729478, 36114006]; PFN2 (BioGRID) [PMID 33729478, 36114006]; PGAM5 (BioGRID) [PMID 33729478, 36114006]; PGD (BioGRID) [PMID 36114006]; PGK1 (BioGRID) [PMID 33729478, 36114006]; PGLS (BioGRID) [PMID 36114006]; PGM3 (BioGRID) [PMID 36114006]; PGP (BioGRID) [PMID 36114006]; PHB1 (BioGRID) [PMID 33729478, 36114006]; PHB2 (BioGRID) [PMID 33729478, 36114006]; PHF3 (BioGRID) [PMID 36114006]; PHF6 (BioGRID) [PMID 36114006]; PI4KA (BioGRID) [PMID 36114006]; PIAS1 (BioGRID) [PMID 33729478]; PIN1 (BioGRID) [PMID 36114006]; PIP (BioGRID) [PMID 36114006]; PITHD1 (BioGRID) [PMID 36114006]; PITRM1 (BioGRID) [PMID 36114006]; PKHD1 (BioGRID) [PMID 36114006]; PKM (BioGRID) [PMID 36114006]; PKN1 (BioGRID) [PMID 36114006]; PKN2 (BioGRID) [PMID 36114006]; PKN3 (BioGRID) [PMID 36114006].
CCNF interacts with PKP1 (BioGRID) [PMID 36114006]; PLCG1 (BioGRID) [PMID 36114006]; PLD2 (BioGRID) [PMID 36114006]; PLD3 (BioGRID) [PMID 36114006]; PLD6 (BioGRID) [PMID 36114006]; PLEKHH3 (BioGRID) [PMID 36114006]; PLK1 (BioGRID) [PMID 33729478, 36114006]; PLOD2 (BioGRID) [PMID 36114006]; PLRG1 (BioGRID) [PMID 36114006]; PLS3 (BioGRID) [PMID 36114006]; PM20D2 (BioGRID) [PMID 33729478, 36114006]; PML (BioGRID) [PMID 36114006]; PMPCB (BioGRID) [PMID 36114006]; PMVK (BioGRID) [PMID 33729478]; PNKD (BioGRID) [PMID 33729478]; PNMA2 (BioGRID) [PMID 36114006]; PNO1 (BioGRID) [PMID 33729478]; PNP (BioGRID) [PMID 36114006]; PNPLA6 (BioGRID) [PMID 36114006]; POLD1 (BioGRID) [PMID 36114006]; POLD2 (BioGRID) [PMID 36114006]; POLD3 (BioGRID) [PMID 33729478, 36114006]; POLE (BioGRID) [PMID 36114006]; POLE2 (BioGRID) [PMID 36114006]; POLR1C (BioGRID) [PMID 36114006].
CCNF interacts with POLR2A (BioGRID) [PMID 36114006]; POLR2B (BioGRID) [PMID 33729478, 36114006]; POLR2C (BioGRID) [PMID 33729478]; POLR2E (BioGRID) [PMID 33729478]; POLR2H (BioGRID) [PMID 36114006]; POM121 (BioGRID) [PMID 36114006]; POM121C (BioGRID) [PMID 36114006]; POMGNT1 (BioGRID) [PMID 36114006]; PON2 (BioGRID) [PMID 36114006]; POP1 (BioGRID) [PMID 36114006]; POP4 (BioGRID) [PMID 33729478]; PPA1 (BioGRID) [PMID 33729478, 36114006]; PPA2 (BioGRID) [PMID 36114006]; PPAN (BioGRID) [PMID 36114006]; PPAT (BioGRID) [PMID 36114006]; PPIA (BioGRID) [PMID 36114006]; PPIB (BioGRID) [PMID 36114006]; PPIG (BioGRID) [PMID 36114006]; PPIL1 (BioGRID) [PMID 36114006]; PPIL2 (BioGRID) [PMID 33729478]; PPIL4 (BioGRID) [PMID 36114006]; PPM1B (BioGRID) [PMID 36114006]; PPM1F (BioGRID) [PMID 36114006]; PPM1G (BioGRID) [PMID 36114006]; PPME1 (BioGRID) [PMID 36114006].
CCNF interacts with PPOX (BioGRID) [PMID 36114006]; PPP1CA (BioGRID) [PMID 36114006]; PPP1CB (BioGRID) [PMID 36114006]; PPP1CC (BioGRID) [PMID 36114006]; PPP1R12A (BioGRID) [PMID 33729478, 36114006]; PPP1R9B (BioGRID) [PMID 33729478]; PPP2R1A (BioGRID) [PMID 36114006]; PPP2R2A (BioGRID) [PMID 36114006]; PPP2R5D (BioGRID) [PMID 33729478]; PPP3CA (BioGRID) [PMID 36114006]; PPP4R1 (BioGRID) [PMID 36114006]; PPP6C (BioGRID) [PMID 36114006]; PPP6R1 (BioGRID) [PMID 36114006]; PPP6R3 (BioGRID) [PMID 36114006]; PPT1 (BioGRID) [PMID 36114006]; PPWD1 (BioGRID) [PMID 36114006]; PRAME (BioGRID) [PMID 36114006]; PRDX1 (BioGRID) [PMID 36114006]; PRDX3 (BioGRID) [PMID 33729478, 36114006]; PRDX4 (BioGRID) [PMID 36114006]; PRDX5 (BioGRID) [PMID 36114006]; PRDX6 (BioGRID) [PMID 36114006]; PREB (BioGRID) [PMID 36114006]; PRKAA1 (BioGRID) [PMID 36114006]; PRKAA2 (BioGRID) [PMID 36114006].
CCNF interacts with PRKAG1 (BioGRID) [PMID 36114006]; PRKAR2A (BioGRID) [PMID 36114006]; PRKCI (BioGRID) [PMID 36114006]; PRKDC (BioGRID) [PMID 36114006]; PRMT1 (BioGRID) [PMID 36114006]; PRMT3 (BioGRID) [PMID 36114006]; PRMT5 (BioGRID) [PMID 33729478, 36114006]; PRORP (BioGRID) [PMID 36114006]; PRPF19 (BioGRID) [PMID 36114006]; PRPF38B (BioGRID) [PMID 36114006]; PRPF4 (BioGRID) [PMID 33729478]; PRPF40A (BioGRID) [PMID 33729478, 36114006]; PRPF6 (BioGRID) [PMID 33729478]; PRPF8 (BioGRID) [PMID 33729478, 36114006]; PRPS1 (BioGRID) [PMID 33729478, 36114006]; PRPSAP1 (BioGRID) [PMID 36114006]; PRPSAP2 (BioGRID) [PMID 36114006]; PRR14L (BioGRID) [PMID 36114006]; PRRC2A (BioGRID) [PMID 36114006]; PRRC2B (BioGRID) [PMID 36114006]; PRRC2C (BioGRID) [PMID 33729478, 36114006]; PSAT1 (BioGRID) [PMID 33729478, 36114006]; PSMA1 (BioGRID) [PMID 33729478, 36114006]; PSMA3 (BioGRID) [PMID 33729478]; PSMA4 (BioGRID) [PMID 33729478, 36114006].
CCNF interacts with PSMA5 (BioGRID) [PMID 33729478]; PSMA6 (BioGRID) [PMID 22158041, 33729478]; PSMA7 (BioGRID) [PMID 33729478]; PSMA8 (BioGRID) [PMID 33729478]; PSMB1 (BioGRID) [PMID 33729478, 36114006]; PSMB2 (BioGRID) [PMID 33729478, 36114006]; PSMB4 (BioGRID) [PMID 33729478]; PSMB5 (BioGRID) [PMID 33729478, 36114006]; PSMB6 (BioGRID) [PMID 33729478, 36114006]; PSMC1 (BioGRID) [PMID 33729478, 36114006]; PSMC2 (BioGRID) [PMID 33729478, 36114006]; PSMC3 (BioGRID) [PMID 36114006]; PSMC4 (BioGRID) [PMID 36114006]; PSMC5 (BioGRID) [PMID 33729478, 36114006]; PSMC6 (BioGRID) [PMID 36114006]; PSMD1 (BioGRID) [PMID 33729478, 36114006]; PSMD10 (BioGRID) [PMID 36114006]; PSMD12 (BioGRID) [PMID 33729478]; PSMD13 (BioGRID) [PMID 33729478]; PSMD14 (BioGRID) [PMID 33729478]; PSMD2 (BioGRID) [PMID 33729478, 36114006]; PSMD3 (BioGRID) [PMID 33729478, 36114006]; PSMD4 (BioGRID) [PMID 33729478, 36114006]; PSMD6 (BioGRID) [PMID 36114006]; PSMD8 (BioGRID) [PMID 36114006].
CCNF interacts with PSMD9 (BioGRID) [PMID 36114006]; PSME2 (BioGRID) [PMID 36114006]; PSME3 (BioGRID) [PMID 36114006]; PSMF1 (BioGRID) [PMID 36114006]; PSPC1 (BioGRID) [PMID 36114006]; PSTPIP2 (BioGRID) [PMID 36114006]; PTBP1 (BioGRID) [PMID 33729478, 36114006]; PTCD2 (BioGRID) [PMID 36114006]; PTDSS1 (BioGRID) [PMID 36114006]; PTDSS2 (BioGRID) [PMID 36114006]; PTGES3 (BioGRID) [PMID 36114006]; PTGES3L-AARSD1 (BioGRID) [PMID 36114006]; PTMA (BioGRID) [PMID 33729478, 36114006]; PTOV1 (BioGRID) [PMID 33729478]; PTPMT1 (BioGRID) [PMID 36114006]; PTPN1 (BioGRID) [PMID 36114006]; PTPN13 (BioGRID) [PMID 36114006]; PTPN23 (BioGRID) [PMID 36114006]; PTPN9 (BioGRID) [PMID 36114006]; PTPRF (BioGRID) [PMID 36114006]; PTRH2 (BioGRID) [PMID 36114006]; PUF60 (BioGRID) [PMID 36114006]; PUM1 (BioGRID) [PMID 36114006]; PUS1 (BioGRID) [PMID 36114006]; PYCR2 (BioGRID) [PMID 36114006].
CCNF interacts with PYGL (BioGRID) [PMID 36114006]; QARS1 (BioGRID) [PMID 36114006]; QDPR (BioGRID) [PMID 33729478]; QPCTL (BioGRID) [PMID 36114006]; RAB14 (BioGRID) [PMID 33729478]; RAB18 (BioGRID) [PMID 36114006]; RAB1B (BioGRID) [PMID 36114006]; RAB34 (BioGRID) [PMID 36114006]; RAB39A (BioGRID) [PMID 36114006]; RAB3GAP1 (BioGRID) [PMID 36114006]; RAB3GAP2 (BioGRID) [PMID 36114006]; RAB5B (BioGRID) [PMID 33729478, 36114006]; RAB5C (BioGRID) [PMID 33729478, 36114006]; RAB7A (BioGRID) [PMID 36114006]; RABEP2 (BioGRID) [PMID 33729478]; RABGEF1 (BioGRID) [PMID 33729478]; RABL3 (BioGRID) [PMID 36114006]; RABL6 (BioGRID) [PMID 36114006]; RAC1 (BioGRID) [PMID 36114006]; RACGAP1 (BioGRID) [PMID 36114006]; RACK1 (BioGRID) [PMID 33729478, 36114006]; RAD50 (BioGRID) [PMID 36114006]; RADX (BioGRID) [PMID 36114006]; RAE1 (BioGRID) [PMID 36114006]; RAF1 (BioGRID) [PMID 36114006].